decreased size of the ceratohyal
Xenopus tropicalis, Xenbase phenotype annotations

An abnormal reduction in the size of the ceratohyal.

Identifier: XPO:0103331
Synonyms: abnormally small ceratohyal

Genes whose perturbation gives this phenotype (1):
- coxfa4 (cytochrome c oxidase associated subunit FA4): CRISPR PMID:39967265
